Organism: Homo sapiens
Source: miEAA, NPInter mature

microRNAs (41):
- hsa-miR-103a-2-5p
- hsa-miR-1224-3p
- hsa-miR-125a-3p
- hsa-miR-125b-5p
- hsa-miR-129-2-3p
- hsa-miR-129-5p
- hsa-miR-130a-3p
- hsa-miR-130b-3p
- hsa-miR-132-3p
- hsa-miR-136-3p
- hsa-miR-143-3p
- hsa-miR-145-3p
- hsa-miR-152-3p
- hsa-miR-16-1-3p
- hsa-miR-195-3p
- hsa-miR-199a-5p
- hsa-miR-216a-3p
- hsa-miR-224-5p
- hsa-miR-301a-3p
- hsa-miR-301b-3p
- hsa-miR-31-5p
- hsa-miR-3129-5p
- hsa-miR-324-3p
- hsa-miR-346
- hsa-miR-362-5p
- hsa-miR-3666
- hsa-miR-3681-3p
- hsa-miR-409-5p
- hsa-miR-4295
- hsa-miR-4319
- hsa-miR-454-3p
- hsa-miR-4770
- hsa-miR-488-3p
- hsa-miR-493-5p
- hsa-miR-500b-5p
- hsa-miR-503-3p
- hsa-miR-506-3p
- hsa-miR-5195-3p
- hsa-miR-6088
- hsa-miR-670-5p
- hsa-miR-877-3p

microRNA set: NONHSAG010542
